GO term: phosphatidylinositol acyl-chain remodeling
Species: Homo sapiens
Database: Gene Ontology annotations
Description: Remodeling the acyl chains of phosphatidylinositol, through sequential deacylation and re-acylation reactions, to generate phosphatidylinositol containing different types of fatty acid acyl chains.
Identifier: GO:0036149
Synonyms: phosphatidylinositol acyl-chain remodelling
Parent terms: is a phosphatidylinositol metabolic process
Aspect: biological process
Evidence codes: IBA biological aspect of ancestor; IDA direct assay; IEA electronic annotation; IMP mutant phenotype; TAS traceable author statement

Genes annotated directly (6):
- AGPAT5 (1-acylglycerol-3-phosphate O-acyltransferase 5): involved in, IBA
- PLA2G4D (phospholipase A2 group IVD): involved in, TAS
- PLA2G4E (phospholipase A2 group IVE): involved in, TAS
- MBOAT7 (membrane bound acylglycerophosphatidylinositol O-acyltransferase MBOAT7): involved in, IDA PMID:18772128; IMP PMID:32253259; TAS; IEA
- LPGAT1 (lysophosphatidylglycerol acyltransferase 1): involved in, IBA
- LCLAT1 (lysocardiolipin acyltransferase 1): involved in, IBA
